cadherin binding involved in cell-cell adhesion
Gallus gallus, Gene Ontology annotations

Any cadherin binding that occurs as part of the process of cell-cell adhesion.

Identifier: GO:0098641
Parent terms: is a cadherin binding; is a cell-cell adhesion mediator activity
Aspect: molecular function
Evidence codes: IBA biological aspect of ancestor; IEA electronic annotation

Genes annotated directly (2):
- EPCAM (epithelial cell adhesion molecule): enables, IBA
- PPP1CA (protein phosphatase 1 catalytic subunit alpha): enables, IEA
